Organism: Homo sapiens
Source: miEAA, GO Annotations indirect mature

microRNAs (604):
hsa-let-7a-5p hsa-let-7c-5p hsa-let-7e-5p hsa-let-7f-2-3p hsa-miR-1-3p hsa-miR-100-5p hsa-miR-101-3p hsa-miR-103a-3p hsa-miR-105-5p hsa-miR-106a-5p hsa-miR-106b-5p hsa-miR-107 hsa-miR-10a-5p hsa-miR-10b-5p hsa-miR-1185-1-3p hsa-miR-1185-2-3p hsa-miR-1200 hsa-miR-1202 hsa-miR-1203 hsa-miR-1207-5p hsa-miR-1224-3p hsa-miR-1225-3p hsa-miR-1227-5p hsa-miR-122b-5p hsa-miR-1236-5p
hsa-miR-1237-5p hsa-miR-1238-3p hsa-miR-124-3p hsa-miR-1250-3p hsa-miR-1253 hsa-miR-125a-3p hsa-miR-125a-5p hsa-miR-125b-5p hsa-miR-126-3p hsa-miR-126-5p hsa-miR-1268a hsa-miR-1268b hsa-miR-1277-5p hsa-miR-128-1-5p hsa-miR-128-2-5p hsa-miR-128-3p hsa-miR-1290 hsa-miR-1293 hsa-miR-1295b-5p hsa-miR-1297 hsa-miR-1299 hsa-miR-1301-3p hsa-miR-1302 hsa-miR-1303 hsa-miR-130a-3p
hsa-miR-130b-3p hsa-miR-132-3p hsa-miR-1321 hsa-miR-1324 hsa-miR-133a-3p hsa-miR-133b hsa-miR-134-5p hsa-miR-1343-5p hsa-miR-138-5p hsa-miR-139-3p hsa-miR-142-5p hsa-miR-143-3p hsa-miR-144-3p hsa-miR-145-5p hsa-miR-1470 hsa-miR-148b-3p hsa-miR-149-3p hsa-miR-150-5p hsa-miR-153-5p hsa-miR-155-3p hsa-miR-155-5p hsa-miR-15a-5p hsa-miR-15b-5p hsa-miR-16-5p hsa-miR-17-5p
hsa-miR-181a-5p hsa-miR-182-3p hsa-miR-182-5p hsa-miR-1827 hsa-miR-184 hsa-miR-185-3p hsa-miR-185-5p hsa-miR-186-3p hsa-miR-186-5p hsa-miR-188-5p hsa-miR-190a-3p hsa-miR-1912-3p hsa-miR-1915-3p hsa-miR-192-3p hsa-miR-192-5p hsa-miR-193a-3p hsa-miR-193b-3p hsa-miR-193b-5p hsa-miR-194-3p hsa-miR-194-5p hsa-miR-195-5p hsa-miR-196b-3p hsa-miR-196b-5p hsa-miR-197-3p hsa-miR-199a-3p
hsa-miR-19a-3p hsa-miR-19b-3p hsa-miR-203a-3p hsa-miR-204-3p hsa-miR-2052 hsa-miR-206 hsa-miR-20a-5p hsa-miR-20b-5p hsa-miR-211-3p hsa-miR-212-3p hsa-miR-214-5p hsa-miR-216a-3p hsa-miR-216a-5p hsa-miR-216b-5p hsa-miR-22-3p hsa-miR-222-3p hsa-miR-223-3p hsa-miR-223-5p hsa-miR-224-5p hsa-miR-2276-5p hsa-miR-2277-5p hsa-miR-23b-3p hsa-miR-24-1-5p hsa-miR-24-3p hsa-miR-2467-3p
hsa-miR-25-3p hsa-miR-25-5p hsa-miR-26a-5p hsa-miR-26b-5p hsa-miR-27a-3p hsa-miR-27a-5p hsa-miR-27b-3p hsa-miR-296-3p hsa-miR-296-5p hsa-miR-301a-3p hsa-miR-301b-3p hsa-miR-302a-3p hsa-miR-302b-3p hsa-miR-302c-3p hsa-miR-302c-5p hsa-miR-302d-3p hsa-miR-3064-5p hsa-miR-30a-3p hsa-miR-30b-5p hsa-miR-30c-5p hsa-miR-30d-3p hsa-miR-30e-3p hsa-miR-31-5p hsa-miR-3118 hsa-miR-3122
hsa-miR-3136-5p hsa-miR-3138 hsa-miR-3140-3p hsa-miR-3140-5p hsa-miR-3143 hsa-miR-3150a-3p hsa-miR-3150b-3p hsa-miR-3151-5p hsa-miR-3154 hsa-miR-3161 hsa-miR-3163 hsa-miR-3164 hsa-miR-3166 hsa-miR-3167 hsa-miR-3170 hsa-miR-3175 hsa-miR-3179 hsa-miR-3180-5p hsa-miR-3184-3p hsa-miR-3184-5p hsa-miR-3187-3p hsa-miR-3188 hsa-miR-3191-5p hsa-miR-3192-5p hsa-miR-3194-5p
hsa-miR-3199 hsa-miR-32-5p hsa-miR-3202 hsa-miR-320a-3p hsa-miR-320b hsa-miR-326 hsa-miR-328-3p hsa-miR-328-5p hsa-miR-329-3p hsa-miR-330-5p hsa-miR-331-3p hsa-miR-335-3p hsa-miR-335-5p hsa-miR-33a-3p hsa-miR-340-5p hsa-miR-342-5p hsa-miR-345-3p hsa-miR-34a-5p hsa-miR-3529-3p hsa-miR-3606-3p hsa-miR-361-5p hsa-miR-3612 hsa-miR-3615 hsa-miR-362-3p hsa-miR-3621
hsa-miR-363-3p hsa-miR-363-5p hsa-miR-3650 hsa-miR-3652 hsa-miR-365a-3p hsa-miR-365b-3p hsa-miR-3662 hsa-miR-3663-5p hsa-miR-3666 hsa-miR-3667-3p hsa-miR-3667-5p hsa-miR-367-3p hsa-miR-3677-5p hsa-miR-3680-3p hsa-miR-3681-3p hsa-miR-3689d hsa-miR-371a-5p hsa-miR-371b-5p hsa-miR-372-5p hsa-miR-373-5p hsa-miR-374a-3p hsa-miR-374a-5p hsa-miR-374b-3p hsa-miR-374b-5p hsa-miR-375-3p
hsa-miR-378a-3p hsa-miR-378a-5p hsa-miR-378b hsa-miR-378c hsa-miR-378d hsa-miR-378e hsa-miR-378f hsa-miR-378h hsa-miR-378i hsa-miR-379-3p hsa-miR-380-3p hsa-miR-382-3p hsa-miR-383-3p hsa-miR-384 hsa-miR-3911 hsa-miR-3913-3p hsa-miR-3913-5p hsa-miR-3929 hsa-miR-3934-5p hsa-miR-3942-3p hsa-miR-3943 hsa-miR-3972 hsa-miR-409-3p hsa-miR-410-3p hsa-miR-411-3p
hsa-miR-422a hsa-miR-423-5p hsa-miR-424-5p hsa-miR-4251 hsa-miR-4252 hsa-miR-4257 hsa-miR-4264 hsa-miR-4286 hsa-miR-4295 hsa-miR-4298 hsa-miR-4299 hsa-miR-4302 hsa-miR-4307 hsa-miR-4311 hsa-miR-4313 hsa-miR-4315 hsa-miR-4323 hsa-miR-4324 hsa-miR-4327 hsa-miR-4328 hsa-miR-4329 hsa-miR-4423-5p hsa-miR-4425 hsa-miR-4430 hsa-miR-4434
hsa-miR-4435 hsa-miR-4439 hsa-miR-4443 hsa-miR-4446-3p hsa-miR-4447 hsa-miR-4456 hsa-miR-4457 hsa-miR-4463 hsa-miR-4465 hsa-miR-4467 hsa-miR-4469 hsa-miR-4472 hsa-miR-4473 hsa-miR-4474-5p hsa-miR-4475 hsa-miR-4476 hsa-miR-4478 hsa-miR-4479 hsa-miR-4483 hsa-miR-4484 hsa-miR-4488 hsa-miR-4492 hsa-miR-4493 hsa-miR-4494 hsa-miR-4495
hsa-miR-4498 hsa-miR-4501 hsa-miR-4505 hsa-miR-4510 hsa-miR-4513 hsa-miR-4514 hsa-miR-4515 hsa-miR-4516 hsa-miR-451a hsa-miR-452-5p hsa-miR-4524a-3p hsa-miR-4524a-5p hsa-miR-4524b-3p hsa-miR-4524b-5p hsa-miR-4525 hsa-miR-4529-5p hsa-miR-4533 hsa-miR-4534 hsa-miR-454-3p hsa-miR-4638-3p hsa-miR-4639-5p hsa-miR-4640-3p hsa-miR-4646-5p hsa-miR-4649-5p hsa-miR-4651
hsa-miR-4656 hsa-miR-4664-5p hsa-miR-4667-3p hsa-miR-4668-3p hsa-miR-4671-3p hsa-miR-4671-5p hsa-miR-4676-3p hsa-miR-4676-5p hsa-miR-4678 hsa-miR-4688 hsa-miR-4689 hsa-miR-4690-3p hsa-miR-4692 hsa-miR-4695-3p hsa-miR-4697-3p hsa-miR-4697-5p hsa-miR-4698 hsa-miR-4701-5p hsa-miR-4713-3p hsa-miR-4713-5p hsa-miR-4717-5p hsa-miR-4722-5p hsa-miR-4723-5p hsa-miR-4728-5p hsa-miR-4731-5p
hsa-miR-4739 hsa-miR-4740-5p hsa-miR-4742-3p hsa-miR-4743-5p hsa-miR-4747-5p hsa-miR-4755-3p hsa-miR-4756-5p hsa-miR-4757-3p hsa-miR-4763-3p hsa-miR-4768-3p hsa-miR-4773 hsa-miR-4775 hsa-miR-4779 hsa-miR-4784 hsa-miR-4786-3p hsa-miR-4790-5p hsa-miR-4795-3p hsa-miR-4796-5p hsa-miR-4797-3p hsa-miR-4800-5p hsa-miR-4802-3p hsa-miR-4802-5p hsa-miR-4803 hsa-miR-484 hsa-miR-485-5p
hsa-miR-490-3p hsa-miR-491-5p hsa-miR-494-3p hsa-miR-495-3p hsa-miR-496 hsa-miR-497-5p hsa-miR-498-5p hsa-miR-5001-5p hsa-miR-5004-3p hsa-miR-5006-5p hsa-miR-500a-3p hsa-miR-500b-3p hsa-miR-5010-5p hsa-miR-5011-5p hsa-miR-503-5p hsa-miR-5088-3p hsa-miR-5094 hsa-miR-510-3p hsa-miR-512-5p hsa-miR-513a-3p hsa-miR-513a-5p hsa-miR-513c-3p hsa-miR-5189-3p hsa-miR-518c-5p hsa-miR-5195-5p
hsa-miR-5196-5p hsa-miR-5197-3p hsa-miR-519d-3p hsa-miR-520e-3p hsa-miR-525-3p hsa-miR-526b-3p hsa-miR-539-5p hsa-miR-541-3p hsa-miR-542-3p hsa-miR-544b hsa-miR-548ag hsa-miR-548ai hsa-miR-548at-5p hsa-miR-548az-5p hsa-miR-548ba hsa-miR-548m hsa-miR-548q hsa-miR-548s hsa-miR-548t-5p hsa-miR-5586-3p hsa-miR-5590-3p hsa-miR-561-3p hsa-miR-568 hsa-miR-5685 hsa-miR-5692a
hsa-miR-5693 hsa-miR-5694 hsa-miR-5696 hsa-miR-5697 hsa-miR-5698 hsa-miR-570-5p hsa-miR-5703 hsa-miR-574-5p hsa-miR-575 hsa-miR-5787 hsa-miR-579-3p hsa-miR-580-3p hsa-miR-587 hsa-miR-588 hsa-miR-590-3p hsa-miR-599 hsa-miR-605-3p hsa-miR-608 hsa-miR-6083 hsa-miR-6085 hsa-miR-6089 hsa-miR-6125 hsa-miR-6126 hsa-miR-6127 hsa-miR-6128
hsa-miR-6129 hsa-miR-613 hsa-miR-6130 hsa-miR-6133 hsa-miR-615-3p hsa-miR-616-5p hsa-miR-6165 hsa-miR-622 hsa-miR-625-3p hsa-miR-625-5p hsa-miR-629-3p hsa-miR-629-5p hsa-miR-637 hsa-miR-640 hsa-miR-642a-5p hsa-miR-646 hsa-miR-648 hsa-miR-650 hsa-miR-6501-5p hsa-miR-6503-3p hsa-miR-6504-5p hsa-miR-6511b-5p hsa-miR-6512-3p hsa-miR-6515-5p hsa-miR-654-3p
hsa-miR-654-5p hsa-miR-656-3p hsa-miR-656-5p hsa-miR-661 hsa-miR-664b-3p hsa-miR-665 hsa-miR-670-3p hsa-miR-671-5p hsa-miR-6720-5p hsa-miR-6729-5p hsa-miR-6733-3p hsa-miR-6734-3p hsa-miR-6737-5p hsa-miR-6742-3p hsa-miR-6742-5p hsa-miR-6745 hsa-miR-6746-5p hsa-miR-6747-5p hsa-miR-6756-5p hsa-miR-6761-5p hsa-miR-6762-5p hsa-miR-6763-5p hsa-miR-6764-3p hsa-miR-6764-5p hsa-miR-6766-5p
hsa-miR-6770-5p hsa-miR-6776-5p hsa-miR-6778-3p hsa-miR-6781-5p hsa-miR-6784-5p hsa-miR-6785-5p hsa-miR-6787-3p hsa-miR-6790-3p hsa-miR-6795-5p hsa-miR-6796-5p hsa-miR-6799-5p hsa-miR-6804-5p hsa-miR-6808-5p hsa-miR-6811-5p hsa-miR-6812-3p hsa-miR-6812-5p hsa-miR-6813-5p hsa-miR-6816-3p hsa-miR-6817-3p hsa-miR-6819-5p hsa-miR-6820-3p hsa-miR-6821-3p hsa-miR-6823-5p hsa-miR-6824-3p hsa-miR-6825-5p
hsa-miR-6838-5p hsa-miR-6842-3p hsa-miR-6845-5p hsa-miR-6846-5p hsa-miR-6847-5p hsa-miR-6848-5p hsa-miR-6849-3p hsa-miR-6851-5p hsa-miR-6853-5p hsa-miR-6855-3p hsa-miR-6855-5p hsa-miR-6857-3p hsa-miR-6858-3p hsa-miR-6859-3p hsa-miR-6863 hsa-miR-6866-3p hsa-miR-6867-5p hsa-miR-6868-3p hsa-miR-6868-5p hsa-miR-6870-3p hsa-miR-6870-5p hsa-miR-6871-5p hsa-miR-6873-3p hsa-miR-6873-5p hsa-miR-6876-5p
hsa-miR-6878-5p hsa-miR-6879-3p hsa-miR-6883-5p hsa-miR-6884-5p hsa-miR-6885-5p hsa-miR-6886-5p hsa-miR-6887-3p hsa-miR-6887-5p hsa-miR-6889-5p hsa-miR-6890-3p hsa-miR-6892-3p hsa-miR-6893-5p hsa-miR-6894-5p hsa-miR-708-5p hsa-miR-7106-5p hsa-miR-7109-3p hsa-miR-7109-5p hsa-miR-7110-3p hsa-miR-7111-5p hsa-miR-7152-3p hsa-miR-7154-3p hsa-miR-7155-5p hsa-miR-7515 hsa-miR-759 hsa-miR-762
hsa-miR-764 hsa-miR-765 hsa-miR-766-5p hsa-miR-770-5p hsa-miR-7847-3p hsa-miR-7854-3p hsa-miR-7855-5p hsa-miR-7978 hsa-miR-8052 hsa-miR-8064 hsa-miR-8070 hsa-miR-8080 hsa-miR-8082 hsa-miR-8485 hsa-miR-873-5p hsa-miR-875-3p hsa-miR-876-5p hsa-miR-877-3p hsa-miR-892c-3p hsa-miR-922 hsa-miR-92a-1-5p hsa-miR-92a-2-5p hsa-miR-92a-3p hsa-miR-93-5p hsa-miR-939-5p
hsa-miR-940 hsa-miR-95-5p hsa-miR-98-5p hsa-miR-99a-5p

microRNA set: negative regulation of Notch signaling pathway (GO:0045746)
